regulation of cGMP biosynthetic process (GO:0030826)
Caenorhabditis elegans, WormEnrichr library GO Biological Process AutoRIF Predicted zscore

Set type: genes predicted for the term from their co-expression with genes already linked to it

Genes (200):
aat-5, abts-3, acy-1, acy-2, aex-3, amt-3, apt-9, arcp-1, arrd-17, arrd-6, avr-14, bug-1, C03H5.6, C26D10.6, C34B4.3, cab-1, cah-2, cah-6, cal-4, camt-1, ccb-1, cdka-1, cest-19, cha-1, che-12,
cho-1, ckk-1, ckr-2, clh-2, clip-1, cmk-1, cpna-5, dgk-5, DH11.5, dlk-1, dmsr-1, dmsr-8, dop-1, dop-2, dop-3, dop-5, dyc-1, egl-2, egl-21, egl-8, exp-2, F10E7.9, F19C6.3, F20D6.8, F21D12.3,
F28E10.1, F32B5.7, F54E4.3, F54G2.1, F57C7.4, flp-1, flp-18, flp-9, frm-3, frm-8, gar-1, gar-2, gbb-1, gbb-2, glb-24, glb-25, glc-3, glr-1, glr-5, gpa-7, gpcp-1, gpr-158, H01G02.3, H10E21.5, hif-1,
ida-1, ilcr-1, inx-1, jip-1, jnk-1, jph-1, K02F2.5, K05F1.6, K09E4.4, kcc-2, kcnl-1, kcnl-3, kin-1, kin-29, kvs-3, lec-3, lev-10, lgc-38, lgc-39, lgc-56, lgc-58, lim-9, madd-4, marc-5, mec-1,
mec-2, mfsd-6, mgl-3, mpz-1, nca-2, ncx-4, nep-11, nep-21, nep-26, nhr-1, nlp-13, nlp-14, nlp-18, nlp-8, nlp-99, npr-16, npr-18, npr-2, npr-3, nrsn-1, nrx-1, nssp-70, pde-1, pde-3, pde-4,
pdf-1, pdfr-1, pghm-1, pitp-1, plc-1, pll-1, prhg-1, ptl-1, qui-1, R13H7.2, rab-3, rbf-1, rga-6, rgs-6, rhgf-1, rpy-1, sad-1, sbt-1, scd-2, seb-3, shk-1, shl-1, shw-1, sipa-1, slo-2,
sng-1, snn-1, snt-1, snt-3, snt-4, sol-1, srsy-2, sue-1, syd-1, T06F4.1, T12A7.2, T13H5.1, T28D6.5, tag-180, tax-6, tbc-16, tmc-1, tmem-132, tom-1, tpa-1, tpan-1, trk-1, twk-17, twk-43, tyra-3,
unc-1, unc-10, unc-103, unc-104, unc-13, unc-14, unc-17, unc-18, unc-2, unc-25, unc-36, unc-41, unc-43, unc-49, unc-58, unc-7, unc-77, unc-79, unc-80, unc-9, VM106R.1, W05H12.1, Y73F8A.5, ZC581.9, ZK265.7
